Gene list: Cysteine
Organism: Homo sapiens
Source: Harmonizome dataset MW Enzyme Metabolite Associations
Set type: metabolite
Association: protein-metabolite associations from low-throughput or high-throughput metabolomics studies
Measurement: association by data aggregation
A sulfur-containing amino acid that is propanoic acid with an amino group at position 2 and a sulfanyl group at position 3. (Chemical Entities of Biological Interest Ontology, CHEBI_15356)
Link: https://www.kegg.jp/entry/C00097

Genes (15):
- ANPEP (alanyl aminopeptidase, membrane)
- CARS1 (cysteinyl-tRNA synthetase 1)
- CARS2 (cysteinyl-tRNA synthetase 2, mitochondrial)
- CBS (cystathionine beta-synthase)
- CDO1 (cysteine dioxygenase type 1)
- CTH (cystathionine gamma-lyase)
- GCLC (glutamate-cysteine ligase catalytic subunit)
- GCLM (glutamate-cysteine ligase modifier subunit)
- GGCT (gamma-glutamylcyclotransferase)
- GOT1 (glutamic-oxaloacetic transaminase 1)
- GOT2 (glutamic-oxaloacetic transaminase 2)
- KYAT1 (kynurenine aminotransferase 1)
- KYAT3 (kynurenine aminotransferase 3)
- MOCOS (molybdenum cofactor sulfurase)
- PPCS (phosphopantothenoylcysteine synthetase)
